Gene group: Cytoplasmic translation recycling and reinitiation factors (TLNF-CRRF)
Species: Drosophila melanogaster
Database: FlyBase gene groups
Identifier: FBgg0000576
Parent terms: subgroup of Cytoplasmic translation factors (TLNF-C)

Members (4):
- pix (pixie)
- eIF2D (eukaryotic translation initiation factor 2D)
- DENR (Density regulated protein)
- MCTS1 (Malignant T cell amplified sequence 1)
